Relations of Homo sapiens SKOR1 in curated interaction databases, through Pathway Commons

SKOR1 interacts with ACSBG1 (IntAct) [PMID 24502978]; AHSA1 (IntAct) [PMID 24502978]; ATAD2 (IntAct) [PMID 24502978]; CD247 (IntAct) [PMID 24502978]; CFLAR (IntAct) [PMID 24502978]; DHX9 (IntAct) [PMID 24502978]; DNASE1L3 (IntAct) [PMID 24502978]; DNHD1 (IntAct) [PMID 24502978]; DYRK1B (BioGRID) [PMID 33961781]; EEF1G (IntAct) [PMID 24502978]; EIF5A (IntAct) [PMID 24502978]; EWSR1 (IntAct) [PMID 24502978]; H2AZ2 (IntAct) [PMID 24502978]; H4C1 (IntAct) [PMID 24502978]; H4C11 (IntAct) [PMID 24502978]; H4C12 (IntAct) [PMID 24502978]; H4C13 (IntAct) [PMID 24502978]; H4C14 (IntAct) [PMID 24502978]; H4C15 (IntAct) [PMID 24502978]; H4C16 (IntAct) [PMID 24502978]; H4C2 (IntAct) [PMID 24502978]; H4C3 (IntAct) [PMID 24502978]; H4C4 (IntAct) [PMID 24502978]; H4C5 (IntAct) [PMID 24502978]; H4C6 (IntAct) [PMID 24502978].
SKOR1 interacts with H4C8 (IntAct) [PMID 24502978]; H4C9 (IntAct) [PMID 24502978]; HDAC6 (BioGRID) [PMID 33961781]; HNRNPA3 (IntAct) [PMID 24502978]; HNRNPH1 (IntAct) [PMID 24502978]; HNRNPU (IntAct) [PMID 24502978]; IQANK1 (IntAct) [PMID 24502978]; LRPPRC (IntAct) [PMID 24502978]; MACROH2A1 (IntAct) [PMID 24502978]; NAP1L1 (IntAct) [PMID 24502978]; NOLC1 (IntAct) [PMID 24502978]; NUP205 (IntAct) [PMID 24502978]; PRKAA1 (BioGRID) [PMID 33961781]; PWP2 (IntAct) [PMID 24502978]; RAB1A (IntAct) [PMID 24502978]; RALY (IntAct) [PMID 24502978]; RALYL (IntAct) [PMID 24502978]; RIC1 (IntAct) [PMID 24502978]; SLC25A5 (IntAct) [PMID 24502978]; TRIM27 (BioGRID) [PMID 33961781].